Disease: autosomal recessive nonsyndromic deafness 100
Species: Danio rerio
Database: Alliance of Genome Resources disease annotations
Description: An autosomal recessive nonsyndromic deafness characterized by prelingual onset of profound sensorineural deafness without vestibular involvement that has material basis in homozygous or compound heterozygous mutation in the PPIP5K2 gene on chromosome 5q21.1.
Identifier: DOID:0111638
Synonyms: autosomal recessive deafness 100; DFNB100; HEARING LOSS, AUTOSOMAL RECESSIVE 100; PPIP5K2-RELATED CONDITION
Parent terms: is a autosomal recessive nonsyndromic deafness
Evidence codes: IEA electronic annotation

Associated genes (1):
- ppip5k2 (diphosphoinositol pentakisphosphate kinase 2): implicated via orthology, IEA based on PPIP5K2 (Hsa)
